Set: sphingosine-1-phosphate receptor signaling pathway (GO:0003376)
Species: Danio rerio
Database: FishEnrichr library GO Biological Process GeneRIF Predicted zscore
Set type: genes predicted for the term from their co-expression with genes already linked to it

Genes (48):
jun, ilk, slc1a2b, sox9a, tjp2b, vangl2, pard6gb, fgfr2, inppl1a, heatr1, ror2, wls, dusp6, sulf1, boc, akt2, gja1b, kita, plxnb2a.1, vclb, krt8, yap1, fabp7a, nog2, nr5a2,
rock2a, ednraa, amotl2a, slc4a4a, sox5, gas6, notch3, mmp2, ephb4b, cyp26b1, tp53bp2a, klf6a, srgap2, rab11a, macf1a, prpf8, fermt2, ybx1, mlc1, ajuba, arf1, ctnna1, gpc4
